Organism: Homo sapiens
Source: miEAA, miRPathDB GO Biological process mature

microRNAs (3):
hsa-miR-199b-5p, hsa-miR-223-3p, hsa-miR-199a-5p

microRNA set: regulation of metanephric nephron tubule epithelial cell differentiation
